# regulation of axon guidance (GO:1902667)

Organism: Mus musculus
Source: miEAA, GO Annotations indirect mature

microRNAs (16):
mmu-miR-544-5p, mmu-miR-26a-5p, mmu-miR-340-5p, mmu-miR-34b-5p, mmu-miR-467f, mmu-miR-3971, mmu-miR-181a-5p, mmu-miR-448-5p, mmu-miR-466f-3p, mmu-miR-7073-3p, mmu-miR-672-3p, mmu-miR-6365, mmu-miR-377-3p, mmu-miR-136-5p, mmu-miR-466q, mmu-miR-669c-3p
